Organism: Homo sapiens
Source: KEA3, Cheng.PPI library
Content: binding partners compiled by Cheng and colleagues

Interacting proteins (16):
- GADD45A (growth arrest and DNA damage inducible alpha)
- SKIC2 (SKI2 subunit of superkiller complex)
- CASP8 (caspase 8)
- CASP3 (caspase 3)
- CSNK2A1 (casein kinase 2 alpha 1)
- PIN1 (peptidylprolyl cis/trans isomerase, NIMA-interacting 1)
- SUMO2 (small ubiquitin like modifier 2)
- EIF3F (eukaryotic translation initiation factor 3 subunit F)
- PAK1 (p21 (RAC1) activated kinase 1)
- RNPS1 (RNA binding protein with serine rich domain 1)
- B4GALT1 (beta-1,4-galactosyltransferase 1)
- CCNL1 (cyclin L1)
- CCNL2 (cyclin L2)
- KAT7 (lysine acetyltransferase 7)
- SRSF7 (serine and arginine rich splicing factor 7)
- CASP1 (caspase 1)

Kinase: CDK11A (cyclin dependent kinase 11A)
